response to corticosterone
Homo sapiens, Gene Ontology annotations

Any process that results in a change in state or activity of a cell or an organism (in terms of movement, secretion, enzyme production, gene expression, etc.) as a result of a corticosterone stimulus. Corticosterone is a 21 carbon steroid hormone of the corticosteroid type, produced in the cortex of the adrenal glands. In many species, corticosterone is the principal glucocorticoid, involved in regulation of fuel metabolism, immune reactions, and stress responses.

Identifier: GO:0051412
Synonyms: response to corticosterone stimulus
Parent terms: is a response to glucocorticoid; is a response to mineralocorticoid; is a response to alcohol; is a response to ketone
Child terms with annotated genes: cellular response to corticosterone stimulus (1)
Aspect: biological process
Evidence codes: IEA electronic annotation

Genes annotated directly: involved in, IEA (12):
AANAT, AVPR1A, CALM3, CARTPT, CCND1, FOS, FOSB, GRM5, NEFL, PRKCA, PRKN, UCN3

Further genes annotated to more specific terms (1):
FOXO3
